GO term: inhibin B complex
Species: Rattus norvegicus
Database: Gene Ontology annotations
Description: Heterodimeric hormone composed of an inhibin alpha subunit complexed with an inhibin beta-B subunit.
Identifier: GO:0043513
Parent terms: is a inhibin complex
Aspect: cellular component
Evidence codes: IDA direct assay

Genes annotated directly (1):
- Inha (inhibin subunit alpha): part of, IDA PMID:17636211
